Organism: Rattus norvegicus
Source: Gene Ontology annotations
Aspect: biological process
Evidence codes: IBA biological aspect of ancestor; ISO sequence orthology; ISS sequence or structural similarity

Genes annotated directly (1):
- Plk3 (polo-like kinase 3): involved in, ISS; IBA; ISO

Further genes annotated to more specific terms (15):
Prkdc, Cdkn1a, Fbxo31, Trex1, Sde2, Tp53, Dgkz, Muc1, Rfwd3, Rps27l, Gigyf2, Ccnd1, Triap1, Wac, Rpa2

GO term: mitotic G1/S transition checkpoint signaling
A cell cycle checkpoint that detects and negatively regulates progression from G1 to S phase as part of a mitotic cell cycle.
Identifier: GO:0044819
Synonyms: mitotic G1/S transition checkpoint
Parent terms: is a mitotic cell cycle checkpoint signaling; is a negative regulation of G1/S transition of mitotic cell cycle
Child terms with annotated genes: mitotic G1 DNA damage checkpoint signaling (15)
